Organism: Nakaseomyces glabratus CBS 138
Source: Gene Ontology annotations
Aspect: molecular function
Evidence codes: IDA direct assay

Genes annotated directly (3):
- AMT1: enables, IDA PMID:1508182; IDA PMID:8370529
- AP1: enables, IDA PMID:21156173
- SKN7 (kinase-regulated stress-responsive transcription factor SKN7): enables, IDA PMID:21156173

Further genes annotated to more specific terms (13):
CAGL0B03553g CAGL0D01012g CAGL0F06237g CAGL0F08151g CAGL0I06688g CAGL0J09878g CAGL0J11792g CAGL0K12628g MCM1 PDC2 RLM1 SWI6 THI3

GO term: transcription cis-regulatory region binding
Binding to a specific sequence of DNA that is part of a regulatory region that controls transcription of that section of the DNA. The transcribed region might be described as a gene, cistron, or operon.
Identifier: GO:0000976
Synonyms: transcription regulatory region sequence-specific DNA binding
Parent terms: is a transcription regulatory region nucleic acid binding; is a sequence-specific double-stranded DNA binding
Child terms with annotated genes: RNA polymerase II transcription regulatory region sequence-specific DNA binding (7); cis-regulatory region sequence-specific DNA binding (11); RNA polymerase III transcription regulatory region sequence-specific DNA binding (3); mitochondrial promoter sequence-specific DNA binding (1); core promoter sequence-specific DNA binding (1); RNA polymerase I transcription regulatory region sequence-specific DNA binding (2)
